Organism: Homo sapiens
Source: DisGeNET, all sources
Class: Disease or Syndrome

Score 0.3 or more (2):
- ADRB2 (adrenoceptor beta 2)
- OPRM1 (opioid receptor mu 1)

Score 0.1 to 0.3 (4):
IL1B, SLC8A1, NALCN, SLC8A1-AS1

Score below 0.1, mostly text-mined (39):
TNF, ITIH4, APOE, CCR5, EDN1, CXCL10, MMP9, CXCR4, ENPEP, FGF2, GLS, GLUL, GPI, HCK, HLA-C, IGF1, IL6, KCNK1, MAP2, MMP2, MMP7, NEFL, NGF, PCNA, PTGDS,
PTGS2, PTPRC, S100B, CCL2, CCL3, CCL4, TAT, TGFB1, TP53, CCL4L2, ABCB6, RRP8, CCL4L1, CCR2

Disease: AIDS Dementia Complex
UMLS: C0001849
